Organism: Xenopus laevis
Source: Gene Ontology annotations
Aspect: molecular function
Evidence codes: IEA electronic annotation

Genes annotated directly (1):
- ptpa.L: enables, IEA

Further genes annotated to more specific terms (2):
phactr4.L, phactr4.S

GO term: phosphatase activator activity
Binds to and increases the activity of a phosphatase.
Identifier: GO:0019211
Parent terms: is a enzyme activator activity; is a phosphatase regulator activity
Child terms with annotated genes: protein phosphatase activator activity (2)
